Organism: Homo sapiens
Source: Enrichr library DSigDB
Set type: genes related to a drug: targets, kinase assay hits, perturbation signatures and literature links
Resource: http://tanlab.ucdenver.edu/DSigDB/DSigDBv1.0/

Genes (49):
HSD17B10, ALOX15, GLS, NR3C1, CYGB, HMOX1, MPHOSPH8, EREG, HPGD, APEX1, ESR1, GTF2A1L, NFE2L2, DECR1, ALDH1A1, TNF, SLC7A1, EHMT2, LCN2, POLB, TAS2R62P, ROS1, RECQL, CASP3, AHR,
GYPE, CYP2C8, CYP19A1, CXCR1, COMT, ATP8A2, CYP2B6, HSP90AA1, CYLD, NDUFA5, POLK, HIF1A, MTOR, L3MBTL1, TYR, SLC26A1, KDM4A, POLI, HBB, KDM4E, FEN1, HEBP1, SLC25A16, MPO

Gene set: catechol BOSS
